Relations of Homo sapiens SHLD1 in curated interaction databases, through Pathway Commons

SHLD1 interacts with APBB2 (IntAct) [PMID 32814053]; CTC1 (BioGRID) [PMID 30022158, 35027730]; CUL3 (IntAct/BioGRID) [PMID 21145461]; DMWD (IntAct) [PMID 32814053]; GTF2F2 (BioGRID) [PMID 30022168]; HSPB1 (IntAct) [PMID 32814053]; HTT (IntAct) [PMID 32814053]; KIF1B (IntAct) [PMID 32814053]; MAD2L2 (IntAct/BioGRID) [PMID 29656893, 30022168, 30254264]; PRMT1 (IntAct/BioGRID) [PMID 23455924]; QARS1 (IntAct/BioGRID) [PMID 32296183]; RIF1 (BioGRID) [PMID 30022168]; SHLD2 (IntAct/BioGRID) [PMID 29656893, 30022168, 30254264]; SHLD3 (IntAct) [PMID 29656893]; SPRED1 (IntAct) [PMID 32814053]; STN1 (BioGRID) [PMID 30022158]; TP53BP1 (BioGRID) [PMID 30022168]; WFS1 (IntAct) [PMID 32814053].
SHLD1 is in a complex with MAD2L2 (IntAct/CORUM) [PMID 14681455, 29656893, 30022168]; SHLD2 (IntAct/CORUM) [PMID 14681455, 29656893, 30022168]; SHLD3 (IntAct/CORUM) [PMID 14681455, 29656893, 30022168].